# PMC9304422-41698 2022 295 MOESM3 ESM.xlsx-DM memoryCD4Tcells-Genes DMPK

Organism: Homo sapiens
Source: Enrichr library Rummagene kinases
Set type: gene sets mined from supplementary tables of open-access papers
Resource: https://rummagene.com/

Genes (166):
LAYN, G0S2, TUBGCP3, DRC1, CACNA1B, SPATA2, CASZ1, ZIC4, ARID3C, OPRK1, ENTREP2, ESPNL, HMGCLL1, BDNF, MTNR1A, KIF1A, PPP1R2B, HMX3, PABPC3, VIPR2, MFAP2, C1QC, TRPM5, SYCE1L, COX6B2,
ISYNA1, DIP2C, PKDREJ, WNT5A, GFPT2, HOXC4, SRRM3, SLC39A4, NAV1, TEAD1, DOT1L, PRKD1, FOXD3, UQCC4, DUSP26, ANO9, TIMP4, PHF21B, ABLIM2, ADGRA1, SHANK1, DSC3, GNG7, CSNK1D, SLC32A1,
AGAP1, EFCAB12, TFAP2B, KCNV1, HOXC9, SLC44A2, ALPL, FGF6, ARHGAP27, LTBR, SOX12, ZFP42, TP73, NKX2-1, ZNF454, SLC9A3, APCDD1, CRAMP1, METTL21A, RSPH9, VSTM2B, FOXI2, SCAP, PAX7, OTX2,
MMP15, ELAVL4, NAXD, SORCS1, ADGRL4, IGLON5, PTPRN2, LRRN1, HFE, PPP1R2P1, NR2F2, GRIA2, HOXC11, BRCC3, DPY19L2P1, TMEM201, SFRP1, ISL1, TGM3, COL18A1, GRP, DPY19L2, UNC5D, KY, SLC35F1,
DCC, BANP, APOE, HOXD1, NXPH1, ABCG5, CLVS2, CDH3, PTGFR, EPHA5, FAM20C, NCLN, FMN2, PABPC1, DLX5, UNCX, SALL1, NKX6-2, JAM3, PLPPR3, ANKRD11, ATP2C2, TRIM71, CBLC, OSBP2,
ARHGEF17, PPP1R2, TBX1, DPY19L2P2, MTMR7, USP35, NCKAP5, CHRNB1, DNAH9, AP1M2, GATA6, NRXN1, C1QTNF12, CCND1, TERT, EDNRB, SLC7A14, INPP5A, NRK, LATS2, TICAM1, PHOX2A, EYA4, SIX2, KANK4,
TPPP3, PGLYRP2, ADRA1D, TRIM58, HOXA9, FBXO39, KLHDC4, PCDHGA4, CDH23, DPP6, SFMBT2, COL23A1, RSPO1, NOX4, HCN1, PDZRN3

Study: PMC9304422
